Disease: TCR-alpha-beta-positive T-cell deficiency
Species: Homo sapiens
Database: Orphanet rare diseases and associated genes
Description: A rare, hereditary primary immunodeficiency characterized by recurrent respiratory tract infection, otitis media, candidiasis, diarrhea, as well as various signs and symptoms of immune dysregulation (hypereosinophilia, eczema, vitiligo, alopecia areata, autoimmune hemolytic anemia, pityriasis rubra pilaris). Failure to thrive, moderate lymphadenopathy and hepatomegaly have also been reported.
Identifier: ORPHA:397959
Parent terms: is a Severe immune-mediated enteropathy; is a Combined immunodeficiency with normal B cells and normal immunoglubulins; is a Non-severe combined immunodeficiency

Associated genes (1):
- TRAC (T cell receptor alpha constant): disease-causing germline mutation(s), PMID:21206088
